M2-like macrophage, Heart
Mus musculus, CellMarker 2.0

Papers: MicroRNA-21-Dependent Macrophage-to-Fibroblast Signaling Determines the Cardiac Response to Pressure Overload. Circulation 2021 (PMID 33550817)
Tissue: Heart
Condition: normal

Marker genes (3):
- Mrc1 (mannose receptor, C type 1): experiment (PMID 33550817)
- Cx3cr1 (C-X3-C motif chemokine receptor 1): experiment (PMID 33550817)
- Lyve1 (lymphatic vessel endothelial hyaluronan receptor 1): experiment (PMID 33550817)
